Organism: Homo sapiens
Source: miEAA, miRTarBase mature

microRNAs (9):
- hsa-miR-122-5p
- hsa-miR-124-3p
- hsa-miR-128-3p
- hsa-miR-132-3p
- hsa-miR-148b-3p
- hsa-miR-181a-5p
- hsa-miR-203a-3p
- hsa-miR-224-5p
- hsa-miR-27b-3p

microRNA set: EYA4
